Phenotype: abdominal sternite 3
Species: Drosophila melanogaster
Database: FlyBase phenotype annotations (phenotypic class, or the anatomical structure affected)
Description: Any abdominal sternite (FBbt:00004477) that is part of some abdominal segment 3 (FBbt:00000024).
Identifier: FBbt:00004801
Parent terms: is a abdominal sternite; part of adult abdominal segment 3

Genes whose perturbation gives this phenotype (5):
- Prosbeta6 (Proteasome beta6 subunit): Prosβ6<1.tSa> PMID:8415617
- arm (armadillo): arm<8> PMID:8162860; arm<BCD7> PMID:8162860
- abd-A (abdominal A): abd-A<Uab-HH1> (ectopic) PMID:12397101; abd-A<iab3-277> PMID:3935319
- Sxl (Sex lethal): Sxl<M12> (male) PMID:11222155
- exd (extradenticle): exd<1> PMID:7635057
